Organism: Mus musculus
Source: miEAA, miRTarBase mature

microRNAs (1):
mmu-miR-181a-5p

microRNA set: Lmo3
